Organism: Homo sapiens
Source: Harmonizome dataset Tabula Sapiens Gene-Cell Associations
Set type: cell type
Association: gene-cell type associations by differential expression of gene across cell types
Measurement: gene expression by RNA-seq

Genes (100):
C5, CPS1, ITIH4, TFR2, CA5A, KLKB1, NR1I3, C8G, SLC10A1, CYP2D7, ABCG8, CYP2E1, A1BG, SLC22A1, HAMP, ATF5, ANG, GPAM, PROC, PGLYRP2, ABCC2, LRG1, CP, HPX, HAL,
GPLD1, C4BPB, PLGLB1, LEAP2, F12, AMDHD1, LCAT, SLC38A4, APOB, VTN, ABCB4, MASP2, F5, PLG, PNPLA3, SERPINA1, SLC25A18, ITIH3, FMO3, SLC27A5, GBP7, ABCB11, SULT2A1, ORM1, ALB,
DHODH, SERPINC1, LIPC, CYP3A4, PLGLB2, TDO2, FGL1, AMBP, APOF, TTPA, GLS2, KLB, CFHR1, PFKFB1, CFHR2, F7, CYP2C8, ASGR1, ITIH1, IGFALS, MAT1A, ECHDC2, PON1, ADH1A, CYP2C9,
CFHR3, SERPINF2, LIPG, TAF11L12, CYP3A5, SEC14L4, ORM2, BAAT, CYP3A43, IDO2, CYP21A2, AGXT, CCL16, CIDEB, TTC36, ABCG5, SERPIND1, APOA1, TMPRSS6, HPR, CCDC38, MLXIPL, HPD, APOC3, APOH

Gene list: Liver-hepatocyte
hepatocyte from liver associated with CL_0000182 (Tabula Sapiens)
